# HP_EEG_WITH_IRREGULAR_GENERALIZED_SPIKE_AND_WAVE_COMPLEXES

Organism: Homo sapiens
Source: MSigDB 2026.2.Hs, Human Phenotype Ontology

EEG with irregular generalized spike and wave complexes. EEG shows spikes (<80 ms) and waves, which are recorded over the entire scalp and do not have a specific frequency. [HPO_CONTRIBUTOR:jalbers]

Members (15):
- AP2M1 (adaptor related protein complex 2 subunit mu 1)
- CHD2 (chromodomain helicase DNA binding protein 2)
- CPLX1 (complexin 1)
- GABRG2 (gamma-aminobutyric acid type A receptor subunit gamma2)
- GRIN2A (glutamate ionotropic receptor NMDA type subunit 2A)
- NEXMIF (neurite extension and migration factor)
- SAMD12 (sterile alpha motif domain containing 12)
- SCN1A (sodium voltage-gated channel alpha subunit 1)
- SCN8A (sodium voltage-gated channel alpha subunit 8)
- SLC2A1 (solute carrier family 2 member 1)
- SLC6A1 (solute carrier family 6 member 1)
- SRPX2 (sushi repeat containing protein X-linked 2)
- STARD7 (StAR related lipid transfer domain containing 7)
- SYNGAP1 (synaptic Ras GTPase activating protein 1)
- TBC1D24 (TBC1 domain family member 24)

Exact source: HP:0001326
